GO term: chromaffin granule lumen
Species: Mus musculus
Database: Gene Ontology annotations
Description: The volume enclosed by the membrane of a chromaffin granule.
Identifier: GO:0034466
Parent terms: is a secretory granule lumen; part of chromaffin granule
Aspect: cellular component
Evidence codes: IEA electronic annotation

Genes annotated directly (2):
- Dbh (dopamine beta hydroxylase): located in, IEA
- Penk (preproenkephalin): located in, IEA
